Bone Cysts
Rattus norvegicus, Rat Genome Database disease ontology annotations

Benign unilocular lytic areas in the proximal end of a long bone with well defined and narrow endosteal margins. The cysts contain fluid and the cyst walls may contain some giant cells. Bone cysts usually occur in males between the ages 3-15 years.

Identifier: DOID:9008327
Synonyms: Bone Cyst; Intra Osseous Ganglia; Intraosseous Ganglia; Intra-Osseous Ganglias; Intraosseous Ganglias; Intra Osseous Ganglion
Parent terms: is a bone disease; is a Cysts
Child terms with annotated genes: Jaw Cysts (14)
Evidence codes: ISO sequence orthology

Genes annotated directly (1):
- Ankrd11 (ankyrin repeat domain 11): ISO from ClinVar

Further genes annotated to more specific terms (14):
Shh, Sufu, Gli2, Smo, Ccr2, Wbp1l, Pth, Ccl7, Ptch2, Gli1, Plau, Ptch1, Ccl2, Smad4
